Organism: Canis lupus familiaris
Source: Gene Ontology annotations
Aspect: cellular component
Evidence codes: IBA biological aspect of ancestor; IEA electronic annotation

Genes annotated directly (3):
- CECR2 (CECR2 histone acetyl-lysine reader): part of, IEA; IBA
- LUZP1 (leucine zipper protein 1): part of, IEA
- SMARCA1 (SWI/SNF related, matrix associated, actin dependent regulator of chromatin, subfamily a, member 1): part of, IEA

GO term: CERF complex
An ISWI complex that contains an ATPase subunit of the ISWI family (specifically SNF2L in mammals, which contain two ISWI homologs) and a CECR2 homolog. In mammals, CERF is involved in regulation of transcription from RNA polymerase II promoters.
Identifier: GO:0090537
Parent terms: is a ISWI-type complex
